Organism: Homo sapiens
Source: Enrichr library TRANSFAC and JASPAR PWMs
Set type: genes with a predicted binding motif of a transcription factor near the promoter
Resource: http://jaspar.genereg.net/html/DOWNLOAD/

Genes (1465):
SEPTIN5 SEPTIN9 A2ML1 AADAC AADAT AANAT AARSD1 ABCA2 ABCB4 ABCC1 ABCD1 ABCG1 ABHD11 ABHD12 ABHD16A ABHD17B ABHD18 ABHD5 ACAA2 ACADS ACOT7 ACP5 ACSL3 ACTA1 ACTA2
ACTB ACTG1 ACTN2 ACVR1B ACVR1C ADAD2 ADAM12 ADAM9 ADAMTS2 ADAMTSL4 ADAP1 ADCYAP1R1 ADD2 ADGRB1 ADGRF1 ADGRG5 ADIPOQ ADM2 ADPRM ADRA2C AFDN AFF3 AGO2 AGRN AICDA
AIRIM AK8 AKAP1 AKR1E2 AKT1S1 ALDH18A1 ALG1 ALOX15 ALPI AMH AMMECR1L AMN ANK3 ANKRD27 ANKRD44 ANKRD53 ANKRD9 ANO2 AP5B1 APC2 APEH APOC2 ARAP1 ARC ARGFX
ARHGAP21 ARHGAP27 ARHGAP40 ARHGAP9 ARHGEF26 ARHGEF3 ARK2C ARMC10 ARMC6 ARRB1 ARRDC2 ARV1 ASB1 ASB10 ASCC1 ASCL1 ASGR2 ASH1L ASIC3 ASRGL1 ASS1 ATG13 ATP11A ATP2B2 ATP2B4
ATP5MGL ATP6V0A1 ATXN10 ATXN7L1 ATXN7L3 AUP1 AURKA AUTS2 AVPR2 AXIN2 B3GNT4 B3GNT5 B4GALNT4 B4GALT4 BAG1 BAGE BAGE2 BAGE3 BAGE4 BAGE5 BCAR1 BCL2A1 BCL2L11 BCOR BCR
BDNF BET1L BEX3 BFSP2 BGN BHMT2 BICDL2 BIRC3 BLCAP BLTP3B BLVRA BNC1 BPIFA1 BROX BSG BSND BTF3L4 C11orf21 C14orf93 C17orf107 C19orf12 C19orf33 C1orf198 C1orf226 C1orf94
C2 C20orf144 C21orf91 C22orf31 C2CD2 C2CD3 C3orf18 C3orf52 C3orf70 C6orf47 C8B C8G C9 C9orf50 CA10 CA13 CA7 CA9 CABIN1 CABLES2 CACNA1D CACNA1G CADPS CAGE1 CALHM1
CALU CAMK2D CAMSAP3 CAPN12 CAPN5 CARD9 CARMIL2 CARNMT1 CASR CASZ1 CATSPERE CBS CBX1 CBX5 CBX6 CBY1 CCDC134 CCDC185 CCDC57 CCDC59 CCK CCL1 CCNB3 CCNE1 CCNJ
CCNK CCRL2 CCT7 CD14 CD160 CD247 CD248 CD3G CD80 CD9 CDA CDC23 CDC25B CDC25C CDC40 CDC42BPB CDC6 CDCA2 CDCA7 CDHR4 CDK2AP1 CDK5R1 CDKL3 CDYL2 CEACAM5
CELF2 CELF6 CENPI CEP63 CERS1 CFAP20DC CFAP410 CFAP92 CFTR CGB7 CHCT1 CHD3 CHD4 CHGA CHORDC1 CHRNA4 CHRND CHRNE CHST1 CHST3 CHST5 CHTOP CIAO2B CIC CIMAP2
CIPC CIRBP CISH CIZ1 CLASRP CLCN3 CLDN11 CLDN12 CLDN9 CLIC3 CLK3 CLVS2 CMAS CMKLR1 CMTM1 CNDP2 CNFN CNOT6 CNTNAP5 COASY COL13A1 COL20A1 COL5A1 COL7A1 COL9A1
COMMD5 COMMD9 CORO1A CPD CPEB3 CPNE1 CPNE2 CPQ CPXCR1 CPXM2 CRAT CRB2 CRHR2 CRIP2 CRLF3 CRLS1 CRTC3 CRYBB1 CRYBG2 CRYZL1 CSAG1 CSE1L CSGALNACT1 CSGALNACT2 CSHL1
CSNK1E CSNK2B CSTB CTAG2 CTDP1 CTH CTIF CTNNA2 CTSH CUEDC1 CUX1 CXCL12 CXorf49B CYB561D2 CYB5R3 CYP21A2 CYP2D6 CYP2W1 CYSRT1 DAO DAPK3 DBN1 DBNDD1 DBP DCK
DCTN5 DCUN1D3 DDR1 DDX1 DDX3Y DENND1A DENND4B DENR DGCR6 DGKG DHRSX DIO1 DIP2C DLL4 DMKN DMPK DMTN DNAAF4 DNAJC22 DNAL4 DNASE1L2 DNMT3L DOCK10 DOCK11 DOHH
DOK1 DOK3 DOK5 DORIP1 DOT1L DPF1 DPP10 DPP3 DRD2 DRG1 DSP DUOX1 DUOXA1 DUOXA2 DUSP10 DUSP8 DUX4L2 DUX4L3 DUX4L4 DUX4L5 DUX4L6 DUX4L7 DUX4L8 DYNC2I1 E2F4
E2F8 EDN3 EEF1A2 EEF1AKMT3 EEF1G EEF2K EEF2KMT EEPD1 EHBP1L1 EIF1 EIF3J EIF4EBP1 EIF4G1 ELAVL3 ELMO3 EMILIN2 EML2 ENC1 ENG ENSA ENTPD7 ENTPD8 ENTREP3 EOLA1 EPHA6
EPHX1 EPPK1 EPS8L3 ERF ERMAP ESCO1 ESR1 ETFB EVPL EXOC3L1 EXOC3L4 EYA2 EZH2 F10 F2RL3 FAAP20 FADS2 FADS3 FAF2 FAHD2A FAM110D FAM120C FAM131A FAM149A FAM156A
FAM178B FAM219B FAM241A FAM78A FAM86B1 FAM86C1P FAM9A FAR2 FARP2 FAU FBLN5 FBRS FBXL13 FBXL6 FBXO21 FBXO6 FBXO9 FBXW4 FCRL6 FEV FGFBP2 FGFR4 FHIP2A FHL1 FKBP10
FKBP11 FKBP2 FLCN FLNA FMR1NB FNTB FOXH1 FOXI1 FOXK2 FOXN3 FOXO1 FOXO3 FSCN2 FTSJ1 FYCO1 FZD2 GABRB3 GABRG1 GADD45B GADD45G GAL3ST3 GALK1 GALNT4 GALNT8 GALP
GALR1 GALT GANAB GAPDH GAST GATA2 GATD3 GCHFR GCM2 GCN1 GDPD3 GDPD4 GEMIN4 GEMIN7 GFAP GGN GGT1 GH1 GINS1 GIPC1 GJA4 GJB2 GLI3 GLRX3 GLUD2
GMFB GNAI2 GNG10 GNGT2 GNRH2 GOLGA7 GP5 GP9 GPAT3 GPATCH8 GPD1L GPIHBP1 GPR132 GPR137B GPR179 GPR3 GPR83 GPS1 GPT GPX1 GRAMD2B GRB10 GRB7 GRIN1 GRIN2A
GRK2 GRM2 GRM8 GSC GTF2I GTF3C3 H1-10 H2AC25 H2BC17 HAND2 HAUS4 HAUS7 HBA1 HBA2 HCFC1R1 HCFC2 HCN2 HCN4 HECW2 HES2 HES3 HGFAC HHIPL1 HIF1A HIP1
HIVEP1 HNF1A HOXA5 HOXB3 HOXB5 HOXB7 HOXC4 HOXD4 HPS3 HPSE HRAS HRH3 HS1BP3 HS3ST2 HSBP1L1 HSD17B3 HSF1 HSP90B1 HSPB2 HSPE1-MOBKL3 HTT HYAL1 ID1 ID2 IER3
IFITM5 IFT25 IGF2 IGF2BP1 IGF2BP2 IGFALS IGFBP1 IGFN1 IGLL5 IGSF11 IKBKG IL12B IL1RAPL2 IL3RA IL4I1 ILDR2 IMPDH1 INAFM1 INF2 INKA2 INO80 INPP5D INSIG1 INSYN2B IPO13
IQCK IRF2BP2 IRGC IRGQ IRS2 IRX2 ISG20L2 ISOC1 IST1 ISYNA1 ITFG1 ITGB1 ITGB2 ITPKA ITPR2 ITPR3 ITSN1 ITSN2 JAG2 JAM2 JPH2 JPH4 JPT1 KALRN KANK3
KANSL1 KANSL1L KAT6A KCNA1 KCNA2 KCNAB1 KCNAB2 KCNB1 KCNC3 KCND2 KCNE2 KCNH8 KCNIP1 KCNIP2 KCNJ4 KCNK17 KCNK7 KCNN1 KCNN2 KCNQ1 KCNT1 KCTD12 KCTD19 KCTD5 KCTD9
KIAA1671 KIF12 KIF19 KIF1B KIFC2 KIR2DS2 KLF1 KLF13 KLF3 KLK13 KLK9 KMT5B KNDC1 KRABD3 KRAS KREMEN1 KRIT1 KRT13 KRT17 KRT32 KRT78 KRT79 KRT80 KRTAP21-3 KRTAP5-9
KSR2 L2HGDH LAMB2 LAMTOR2 LCN12 LCNL1 LCORL LCTL LEF1 LEMD1 LEMD3 LETM1 LFNG LGALS7 LGALS7B LHX3 LIG4 LIM2 LIMS2 LIN54 LIN7B LINC03040 LIPC LLGL2 LMLN
LOC100127983 LOC375190 LOC390940 LOC441869 LPAR5 LRFN4 LRP5L LRRC17 LRRC20 LRRC27 LRRC32 LRRC42 LRRC45 LRRC56 LRRC8C LRRN4CL LSM14B LSS LTAP1 LTB4R LTBP2 LY6D LY6E LYL1 LYPD5
LYPD6B LZTS2 MAFF MAFK MAG MAGEA1 MAMDC4 MAP1LC3B2 MAP3K10 MAP3K14 MAP3K3 MAP3K4 MAP3K5 MAP7 MAPK12 MAPK9 MARVELD3 MAVS MB MBD1 MBD3L2 MBOAT1 MBOAT2 MC5R MCHR2
METRN METTL25B MFHAS1 MFSD11 MGAT1 MGAT4A MIA2 MICALL1 MIDN MIF4GD MINK1 MIOX MIR1-1HG MIS12 MMD2 MMP11 MMP16 MMP28 MOBP MOCOS MOGAT3 MORC3 MOV10L1 MPC1 MPHOSPH6
MPST MRFAP1L1 MRNIP MROH5 MRPL14 MRPL49 MRPS14 MRPS18B MSANTD4 MSI1 MSL2 MTERF3 MTMR12 MUC17 MXI1 MXRA5 MXRA8 MYADM MYBL1 MYBL2 MYBPH MYEOV MYMK MYO1C MYO1D
MYPOP NADK NAGPA NAPSA NAT14 NAV1 NBR1 NCAPH2 NCOR2 NDC80 NDST3 NDUFC2 NDUFC2-KCTD14 NEDD4L NEFL NELL1 NETO1 NETO2 NEU4 NEUROG2 NFATC4 NFU1 NFX1 NGB NGRN
NHERF2 NHERF4 NHP2 NHS NHSL3 NIPA1 NKX2-8 NLRP1 NLRP12 NLRX1 NME6 NOAZFP NOL3 NOP2 NOP56 NOX5 NPAS2 NPAS3 NPC1L1 NPEPL1 NPLOC4 NR1D2 NR2F6 NR4A2 NRBF2
NREP NRG3 NRP2 NRTN NSD1 NSFL1C NSUN2 NT5DC3 NTN3 NTRK3 NUDT1 NUDT14 NUDT16L1 NUDT22 NUDT3 NUDT8 NUP188 NUP214 NUP62 NUTF2 NXNL2 NYX OCIAD1 ODF4 OPA1
OPN1LW OR10H2 OR2B2 ORAI3 OSBPL9 OSCP1 OSM OTX2 OXR1 P2RY2 P3H4 PABPN1L PACSIN1 PACSIN2 PADI2 PAGR1 PALLD PANK2 PARK7 PARP3 PARVG PATL1 PAX2 PAX4 PCBP4
PCDH8 PCIF1 PCP2 PCSK7 PDAP1 PDCD1 PDCD10 PDCD5 PDE1B PDE2A PDGFA PDS5A PDZD7 PDZK1 PECR PEG3 PEMT PER1 PFN4 PGBDF PGGHG PGLYRP3 PGLYRP4 PHF1 PHF11
PHYHD1 PI15 PICALM PIEZO2 PIGQ PIH1D1 PIK3R3 PIMREG PIP5KL1 PITPNM1 PITX1 PITX3 PKIB PKMYT1 PKP4 PLA2G12B PLA2G2D PLA2G3 PLA2G7 PLAAT5 PLAC4 PLAC8 PLCD1 PLEC PLEKHF1
PLEKHF2 PLEKHG4 PLEKHN1 PLGLB1 PLGLB2 PLK3 PLSCR3 PLVAP PLXNA4 PLXNB2 PLXND1 PMAIP1 PMP22 PNCK PNKP PNMA5 PNPLA6 POC5 POGZ POLD1 POLE POLR2L POU2F3 POU3F1 POU5F1
PPARA PPM1B PPM1G PPM1J PPM1M PPME1 PPOX PPP1R14B PPP1R16A PPP1R18 PPP2R2B PPP2R2C PPP3CA PPP4R2 PPP4R4 PPP6R3 PQBP1 PRDM6 PRKAG1 PRKAR1B PRKCZ PRKD2 PROCA1 PRPF40A PRR22
PRR5 PRR5L PRSS22 PRSS33 PRSS55 PRSS56 PRTFDC1 PRTN3 PRX PSAT1 PSCA PSD2 PSENEN PSMA1 PSMA5 PSMA7 PSMD1 PSMD7 PSPC1 PTCH1 PTCHD1 PTH2R PTMS PTOV1 PTP4A3
PTPN11 PTPN23 PTPN7 PTPRA PTX3 PUS3 PVRIG PWWP2B PYCARD PYM1 RAB15 RAB24 RAB34 RAB38 RAB3IL1 RABGGTB RAP2B RAPGEF4 RASA1 RASA3 RASAL1 RASGEF1B RASGEF1C RASGRF1 RASGRP2
RASSF1 RASSF2 RASSF5 RBFOX3 RBM24 RBM6 RCBTB1 RDH12 RDH13 RELN REM2 RENBP REST RETREG1 RFLNA RFPL2 RFPL3 RGL3 RGPD6 RGS12 RGS7 RHBDF1 RHBDL3 RHO RHOBTB2
RHOF RHOXF1 RIMKLB RIMS3 RING1 RNF114 RNF149 RNF19A RNF24 RNF32 RNF6 RNPS1 ROBO3 RPL11 RPL12 RPL26L1 RPL31 RPL39L RPL6 RPP21 RRAGB RRP36 RSPH9 RSPO4 RTN1
RTN4 RTN4IP1 RTN4RL1 RUNX1T1 RUSC1-AS1 S100A13 S100A16 S100A5 SAMD4B SAMD5 SATB2 SAXO1 SCARF1 SCGB1D1 SCGB2A2 SCMH1 SCN2B SCNN1A SCRIB SCYL3 SDCBP SDCCAG8 SDF4 SELENBP1 SEMA4D
SEMA4G SEMA6A SERP2 SERPINI1 SERTM1 SETBP1 SETD1B SETD3 SETD5 SF3A2 SFTPC SGSM2 SH2B1 SH2D2A SH2D3A SH3BGRL3 SH3GLB2 SHISAL1 SHROOM1 SHROOM2 SIGLEC11 SIN3A SIRT3 SKIL SLAMF8
SLC11A2 SLC12A4 SLC12A5 SLC12A7 SLC13A3 SLC14A1 SLC16A3 SLC16A4 SLC17A7 SLC1A4 SLC22A17 SLC22A3 SLC24A4 SLC25A1 SLC25A22 SLC25A30 SLC25A39 SLC25A45 SLC26A11 SLC29A1 SLC2A8 SLC33A1 SLC33A2 SLC35A3 SLC35B2
SLC35E1 SLC35G5 SLC39A10 SLC45A3 SLC4A2 SLC4A4 SLC52A2 SLC5A1 SLC5A3 SLC5A5 SLC6A2 SLC6A8 SLC75A1 SLURP1 SMAD3 SMAD7 SMAP1 SMC5 SMG6 SMPDL3B SMTN SNAI3 SNIP1 SNRNP40 SNRNP48
SNX11 SNX14 SNX21 SOHLH1 SORBS1 SOX15 SOX8 SP5 SPATA13 SPECC1 SPEF1 SPIN1 SPMAP2 SPMIP6 SPN SPO11 SPPL2B SPRED3 SPRY4 SRD5A2 SRP9 SRPK2 SRRM3 SSBP4 SSH3
SSTR3 SSX2B SSX4 SSX4B ST6GAL1 ST8SIA4 STAC2 STAG3 STARD7 STK32A STOX1 STOX2 STPG3 STRA13 STXBP4 SUFU SUGCT SUGP1 SUMO3 SUN2 SUPV3L1 SUSD2 SUSD3 SUSD4 SUSD5
SUV39H1 SYCE3 SYCP3 SYNCRIP SYNGR1 SYNGR3 SYNJ2 SYS1 SYT17 TACC1 TACR2 TAPBP TBC1D5 TBX10 TC2N TCAF1 TCAP TCF7L2 TDRD12 TDRD7 TDRP TEF TEKT5 TESK1 TEX101
TFCP2L1 TFDP3 TGFB1 TGFBR1 TGM1 THAP4 THRAP3 TIMELESS TINAGL1 TIPE3 TLCD2 TLE6 TM2D1 TMCO4 TMCO6 TMED5 TMED7 TMED7-TICAM2 TMEM106A TMEM120A TMEM134 TMEM175 TMEM250 TMEM253 TMEM44
TMEM50A TMEM67 TMEM79 TMEM9 TMSB15A TNFRSF10A TNFRSF10B TNFRSF13C TNFRSF1B TNXB TOMM7 TP53I11 TP53TG3 TP73 TPSG1 TRAF1 TRAPPC11 TRAPPC2L TRAPPC5 TRIB2 TRIM24 TRIM67 TRIM71 TRMT13 TRPC1
TRPV2 TRPV6 TSC1 TSEN34 TSHZ3 TSPAN10 TSPAN17 TSPAN4 TSPAN5 TSPOAP1 TST TTC21A TTC22 TTC24 TTC31 TTC39B TTC39C TTC9 TTLL10 TUBB TUBGCP5 TUT4 TVP23A TXLNB TXNDC16
TXNDC17 TXNRD2 TXNRD3 U2AF1 UBE2D3 UBE2E3 UBE2Q2 UBE2T UBN1 UBTF UBXN7 UCKL1 UGDH UMODL1 UNC13D UNC45A UNC5CL UNC93B1 UPF2 UROD USE1 USO1 USP12 USP22 UTP4
VAPA VAT1L VAX1 VHL VIL1 VLDLR VPS28 VPS29 VWA1 VWA3A WAPL WARS1 WDCP WDR1 WDR59 WDR81 WDR91 WEE1 WIPF1 WIZ WLS WNK4 WNT2 WNT2B WWC3
WWTR1 XAGE5 XPNPEP3 XPR1 XRCC1 XTBD1 YIF1A YIF1B YWHAZ YY1AP1 ZBED1 ZBTB16 ZBTB20 ZBTB7B ZBTB8A ZC3H12D ZCCHC12 ZDHHC6 ZDHHC9 ZFAT ZFP42 ZFYVE27 ZG16B ZIM2 ZKSCAN5
ZMIZ2 ZNF136 ZNF142 ZNF154 ZNF181 ZNF189 ZNF200 ZNF232 ZNF234 ZNF256 ZNF274 ZNF296 ZNF331 ZNF34 ZNF354A ZNF37A ZNF425 ZNF451 ZNF454 ZNF48 ZNF514 ZNF526 ZNF540 ZNF557 ZNF558
ZNF559 ZNF567 ZNF569 ZNF570 ZNF575 ZNF580 ZNF599 ZNF607 ZNF638 ZNF653 ZNF701 ZNF74 ZNF783 ZNF821 ZNF843

Gene set: GLI2 (human)
